# ZNF211 (zinc finger protein 211)

Organism: Homo sapiens
Source: ChEA3 tissue library, prostate
Content: genes co-expressed with the factor in samples of this tissue

Co-expressed genes (300):
ZNF550, CDK3, ZNF337, ABHD16A, ZNF304, OS9, NPIPP1, AP000347.4, HLA-J, ZNF133, HOXB2, TRDC, TMEM265, VPS11, RPS9P1, NBDY, MRPS6, AP003419.11, RAB28P5, RPS4XP16, SULT1A4, TMEM139, NRN1L, ZNF816, KIZ,
AC009120.3, RP11-756A22.7, AP000304.12, SULT1A3, GABARAPL1, TCAF2P1, ZFP90, ZCCHC18, BMS1P7, MDP1, CCDC33, KLRA1P, AC010642.2, ZNF137P, TEN1, LGALS9, IDS, GS1-114I9.3, ENDOU, METTL17, CTD-2331H12.5, ZNF174, CAPN3, HOXB4, TCP10L,
SYNJ2BP-COX16, RP11-419C5.2, RFPL3S, REP15, MAX, RFPL1, CTD-2649C14.1, KRTAP5-2, HLA-K, RP11-844P9.2, RP11-795F19.5, RP13-33H18.1, RP11-77K12.5, XX-FW81066F1.2, RP11-403P17.5, BPIFB9P, SAA2-SAA4, EEF1DP2, RP11-727A23.1, ZNF57, CYP2G1P, CYP4F24P, RP4-777O23.3, AC004381.8, EOLA2,
AC093063.2, AC007228.8, RP11-453E17.3, RP11-123K3.4, OR6E1P, REG3A, DRICH1, ARSLP1, ANKRD62P1, TSPEAR, MT1A, AC244489.1, TBC1D26, KRT18P4, RP5-937E21.8, CTD-2666L21.1, GOLGA2P2Y, TEX21P, CTD-2285G11.1, AP002884.2, RP11-73B2.6, WFIKKN2, UPK1A, CH17-5A7.1, GLUD1P6,
GOLGA8O, CHMP4A, RP11-141C7.5, LA16C-60G3.6, RP11-536C10.20, FAM91A3P, MRPS31P4, IGKJ2, KLF17P2, NSFL1C, AC025263.3, RP1-172N19.1, IDSP1, DEFB109B, RP11-303G3.6, RP11-369J21.13, ALPI, RP11-157L3.6, NME2P1, CSH2, PPP1R2P1, BCRP7, RP11-182J1.14, CLDN34, RP4-614O4.11,
CSH1, DEFB131A, RP11-15B24.3, PARP4P3, SIGLEC22P, RP11-407P15.1, DEFB109D, RP11-23J9.6, RP11-81A22.5, AC023908.1, RP11-506K19.1, RP11-1221G12.2, UGT2A3, RP11-98L5.5, PAIP2, RP13-210D15.4, RP11-343C2.7, SMIM2, HSFY2, NPM1P23, RP11-586K12.13, RP11-192I24.1, RNASE4, PPP1R2, ZSCAN32,
IGKJ1, PIK3R6, GOLGA8M, AC073135.8, CICP6, RP11-433C9.3, RAB40AL, IL21, CSPG4P5, RP11-605P22.1, AC055876.1, DCP1A, CTD-2313N18.7, OR8T1P, FAM187B2P, BMS1P21, RBMY2BP, LA16C-306E5.2, RP11-382B18.5, PFN1P3, IMPA1P1, CTD-2547E10.6, AC005779.2, LGALS17A, CHST4,
RP11-536C10.12, AC090774.2, RP13-228J13.10, ENPP7P1, FAM238A, AC093724.2, RCN1P2, PGA5, AL365273.1, PTMAP3, RP11-214K3.25, SPTLC1P1, RP11-100G15.10, HCG27, SIGLEC6, MRPL35P3, RP11-215A19.2, BMS1P3, RP11-64D22.5, ESRRAP2, STARD5, TRGV1, GS1-259H13.13, TP53TG3D, ADGRG3,
RP11-402G3.5, RP11-145E5.5, RP11-55J15.2, RP11-697N18.3, RPL23AP51, CD99P1, ZCCHC12, PYY2, RP4-809F18.1, ENPP7P7, GS1-124K5.8, AGAP5, SULT1A2, ANKFN1, GS1-600G8.4, TSSK2, IGBP1, LDC1P, RP11-1212A22.4, NPIPA8, UBE2L4, TRGV5, C5orf67, RP11-481L19.3, CWC15,
RP11-474N8.9, TMEM247, RP11-346J10.2, NCOR1P1, RP11-403F21.4, RP11-50E11.2, MIPEPP3, RP11-392E22.5, RP11-104G3.2, AP005242.1, FAM86FP, PCBP2, PPP1R2P4, FAM86KP, TZMP1, RP11-403I13.4, TMEM260, YTHDF3, RP11-343C2.9, RP11-193F5.4, OR5BT1P, RP11-402G3.3, RP11-611O2.3, SPDYE18, RP11-342A23.1,
RPS10P2, RP11-96C23.11, OR2A1, FAM74A3, FBP2, RP11-727A23.8, CTB-161M19.2, LILRA4, RP11-404P21.9, CTXN2, UBE2Q2P11, ZBTB45P1, TSSK1B, CR848007.2, RP11-23J9.7, OR7E12P, ABCB1, DMBT1, CYP4A26P, RP11-236F9.2, IFNG, SMIM10L2B, RP11-508N22.9, ANTXRLP1, RPSAP41,
ATXN3L, DGKK, ENPP7P3, KCNE5, FLVCR2, RP11-903H12.5, PRAC2, RP11-885B4.2, FAM86HP, ANKRD18CP, RP11-340E6.1, ZBTB32, POLR1H, RP11-1281K21.2, PKD1L3, CICP4, MRPL42P4, ZNF823, GCSHP3, HCG22, ATE1OSP, RP13-210D15.9, INHCAP, SPINK7, OR5BK1P
